negative regulation of calcineurin-NFAT signaling cascade
Xenopus tropicalis, Gene Ontology annotations

Any process that stops, prevents, or reduces the frequency, rate or extent of the calcineurin-NFAT signaling cascade.

Identifier: GO:0070885
Synonyms: down regulation of calcineurin-NFAT signaling cascade; down-regulation of calcineurin-NFAT signaling cascade; downregulation of calcineurin-NFAT signaling cascade; negative regulation of calcineurin-NFAT signalling cascade
Parent terms: is a regulation of calcineurin-NFAT signaling cascade; is a negative regulation of calcineurin-mediated signaling
Regulates: negatively regulates calcineurin-NFAT signaling cascade
Aspect: biological process
Evidence codes: IBA biological aspect of ancestor

Genes annotated directly (1):
- chp1 (calcineurin-like EF-hand protein 1): involved in, IBA
